Organism: Homo sapiens
Source: Harmonizome dataset DepMap CRISPR Gene Dependency
Set type: cell line
Association: gene-cell line associations by sensitivity of cell line to gene knockdown
Measurement: relative cell proliferation

Genes (491):
CDH10 VGLL2 NR5A2 KRIT1 NR4A2 NFX1 WT1 MLLT3 GPAT4 KCNS1 CCM2 SOX17 SPTY2D1 MAP2K5 IRF9 BTG3 PDCD10 C9orf50 DGUOK SLC27A5 RNASEH1 EEIG1 NFIB DHX58 RASA2
MSS51 PXYLP1 FAF1 MAN1A2 SUB1 AZIN2 ZBTB38 HMGXB3 HARBI1 PGM5 SPRY4 ZFAND3 ZNF644 IFITM5 EMILIN3 PLEKHG4 APBB1 SOX5 PIM1 CXCR4 MPV17 PLOD3 H3C2 CELF1 FLNA
TLNRD1 CSF3R PHIP FBXO28 CSTF2 MRTFB CDH15 H2BC14 ADGRL2 SCD5 BCL9L USF2 EZH2 DUSP1 ZFP91 VAPA HAX1 NUDCD2 KHDC1L DVL2 H2BC10 CASKIN1 RAPGEF2 OR7D4 GRN
PUM1 PLBD2 SIVA1 CDK5RAP2 WDR89 UNK PDZRN4 MRTFA POU1F1 PPP6R2 ZNF606 C7orf33 LIPI CEP170 TENM4 RDH10 PIAS4 RBFOX2 SPICE1 MYH11 GPR151 CIC ZAR1L ACVR2B PBXIP1
MTX3 MISP MZF1 BATF2 KDM5C SRD5A3 CMKLR1 PTPN2 PTK6 ERBB4 ATRX PRDX1 RNF103 NFKBIA H3C3 TTC5 DGKZ HTRA2 GRPEL2 TFDP2 TRAM1L1 IPCEF1 ZNF92 ZNF446 COA4
ZBTB45 PCNT EEF1AKMT2 CBX5 CIART PAGR1 CHCHD10 PIP4K2C CLPB SSR2 SSR3 MICOS13 PGLS UBE4B ZMYM3 PRMT7 PCTP PCGF2 PGAM5 ELOA PPP1CC CLIP3 TDRD1 TNRC18 DNAJC16
WASHC2C PLA2G12B GTSE1 CHID1 SAAL1 ERCC4 DIP2B GRINA WIZ ADM5 ZBTB14 ALOXE3 DTD2 PCYT1B ZDHHC8 CATSPER1 REV1 GID4 KDM5B SLC16A1 TMEM82 NID1 PAPSS1 CABIN1 TMEM100
ZNF891 RABL2A CLEC1A COQ9 CETP DDX31 SCGB1D1 TAF4 NOCT LRBA BACE1 SETX RPUSD3 MTERF4 NGFR IRF3 KLHL2 DNAL4 RIDA APOA5 MGAT4B ANKFY1 OR6C76 PCMTD2 TMC5
PEX5L BLZF1 STAG1 UBE2J2 CCNJ ANO8 ATXN7 DUOXA1 SHISA5 SLC25A42 CEP97 ZNF619 DAXX ATAD5 MYL2 TM9SF4 SPCS1 ATXN2 MRGPRX3 FNIP2 PPIP5K1 FASTKD4 SH3GL1 PPM1J C10orf88
DRD4 ADNP RAB5C CYS1 LDLR DHX40 PTMS USP16 DDO DEAF1 SEPHS1 CCND3 DRD3 PIAS1 ADA CNOT7 HIGD2A IL31RA QRICH1 ERP29 IFITM2 PRR12 CEP250 EED CYB561D2
GGCX MTO1 NTAN1 TRMT11 OR2C1 INPP5B NDUFA9 CENPF RAB25 CLCN6 PRMT2 HSD17B7 OR10T2 DRG1 METTL23 STIP1 RAB31 PLAAT5 SURF4 SLC6A12 SHPK TOM1L1 ALDOC COQ10A ACTL8
RNF138 LAGE3 C1QTNF5 SZT2 HCLS1 WDR86 RNASEH2A ATXN7L3 CRISP1 PPM1G ARID5B CTAG2 CHTF18 ST6GAL2 MDM4 POLG ZNF324 RER1 HECTD1 TMUB2 ANAPC13 CUEDC1 TPGS1 STOML2 OR5K4
SURF2 PYGO2 PIGL TNFSF14 ZC3H3 CTDSPL2 SH3GL3 TADA1 CRMP1 IFNA21 THAP7 HSPA14 H1-5 TMA7 FGD2 PTPRZ1 KCNA5 GFM2 OGA SH2B3 HPSE2 ERV3-1 RMC1 PPM1D MTX2
CCDC28B ARL10 CNTNAP3B HNRNPA2B1 DCPS MAPK7 AQP12B MANF HEY1 ZMYND8 NAT1 FOXN3 ZNF417 SLC15A3 SLC38A7 AKIRIN1 HK2 ROCK1 RDH5 ZNF132 H1-4 SLC38A2 ZNF687 GCNT4 MRPS9
SLC25A28 MRM2 DOK2 RBP3 NUAK1 BCKDK CNTN1 HDIP1 NAA30 RTBDN FASN GON4L PDS5A PPL LYPD3 AGAP2 PIGW MRPS17 TSLIG3B CRYBB1 ACSBG2 GLO1 PHC3 TEDC2 PDE12
WDR87 GOLGB1 HSP90AB1 BLTP2 BRAP ENC1 UQCC2 WFIKKN2 ATP1B3 CHD2 TMEM252 SCO1 IL40 MRPS15 TRIT1 GDPD3 ATP23 CAPRIN1 MRPS33 ZNF467 SLC39A8 MROH6 C8orf34 CEP43 LURAP1
ZNF324B HEXIM2 NSUN3 LTA CRAMP1 COG2 EMSY PFDN4 PHF8 RING1 ATP5PF OTUB1 LILRB2 DDX1 CPT2 ATG4C PROS1 DHRS12 MTFMT GIGYF2 ZNF322 IDH3G FIS1 PIK3IP1 BRCA2
TMEM255A CYP4F11 NDUFAF4 POLE3 NEK6 ENSA APH1B ZNF526 ATP6V0A1 CEPT1 POLG2 DHRS2 NIPBL TEPSIN SDR16C5 IBA57 TASP1 EN1 CEP78 SPATA31A7 FASTKD5 GDF1 S100A11 SCO2 DNAJC19
H3C10 ZNF658 MIEF1 UBE2Q1 VMA21 HELZ NDUFA10 LIX1 GATB MTERF3 OR2C3 TUBD1 GMIP CLDN7 BARHL1 KNTC1 MTHFD1L MTG1 IL6R HARS2 ADAM10 DORIP1 RAP1B S100B SMURF2
PSPC1 MRPL19 NOXO1 TWF1 NPM3 QRFPR CIMIP2A TMSB4X FGF1 PET117 MAP1LC3C MORF4L1 PRKAB1 DNAJB6 OLA1 CTXN1

Gene set: COV434
cell line derived from ovary (Cancer Cell Line Encyclopedia)
Link: https://depmap.org/portal/cell_line/ACH-000123
